neurohypophyseal diabetes insipidus
Xenopus tropicalis, Alliance of Genome Resources disease annotations

A central diabetes insipidus that is characterized by polyuria and polydipsia due to a deficiency in vasopressin synthesis and that has material basis in heterozygous mutation in the arginine vasopressin gene (AVP) on chromosome 20p13.

Identifier: DOID:12388
Synonyms: CDI; diabetes insipidus cranial type; Diabetes Insipidus, Neurohypophyseal Type; Diabetes Insipidus Primary Central; Diabetes Insipidus Secondary To Vasopressin Deficiency; Neurogenic Diabetes Insipidus
Parent terms: is a autosomal dominant disease; is a central diabetes insipidus; is a pancreas disease
Evidence codes: IEA electronic annotation

Associated genes (1):
- avp (arginine vasopressin): implicated via orthology, IEA based on AVP (Hsa), Avp (Mmu) | marker via orthology, IEA based on Avp (Rno)
